Organism: Homo sapiens
Source: Harmonizome dataset HMDB Metabolites of Enzymes
Set type: metabolite
Association: protein-metabolite associations by manual literature curation
Measurement: association by literature curation

Genes (34):
- LIPF (lipase F, gastric type)
- LIPA (lipase A, lysosomal acid type)
- CD36 (CD36 molecule (CD36 blood group))
- DGAT2 (diacylglycerol O-acyltransferase 2)
- P4HB (prolyl 4-hydroxylase subunit beta)
- PNPLA3 (patatin like domain 3, 1-acylglycerol-3-phosphate O-acyltransferase)
- APOA5 (apolipoprotein A5)
- MGLL (monoglyceride lipase)
- DGAT1 (diacylglycerol O-acyltransferase 1)
- APOB (apolipoprotein B)
- PNLIPRP2 (pancreatic lipase related protein 2 (gene/pseudogene))
- CPT2 (carnitine palmitoyltransferase 2)
- APOA4 (apolipoprotein A4)
- MOGAT1 (monoacylglycerol O-acyltransferase 1)
- LIPG (lipase G, endothelial type)
- CPT1B (carnitine palmitoyltransferase 1B)
- PNLIPRP1 (pancreatic lipase related protein 1)
- APOE (apolipoprotein E)
- PNPLA4 (patatin like domain 4, phospholipase and triacylglycerol lipase)
- SLC27A1 (solute carrier family 27 member 1)
- MOGAT2 (monoacylglycerol O-acyltransferase 2)
- PNLIP (pancreatic lipase)
- LPL (lipoprotein lipase)
- CES1 (carboxylesterase 1)
- CPT1A (carnitine palmitoyltransferase 1A)
- MOGAT3 (monoacylglycerol O-acyltransferase 3)
- LIPC (lipase C, hepatic type)
- CEL (carboxyl ester lipase)
- APOA1 (apolipoprotein A1)
- PLB1 (phospholipase B1)
- MTTP (microsomal triglyceride transfer protein)
- CETP (cholesteryl ester transfer protein)
- LIPE (lipase E, hormone sensitive type)
- APOC3 (apolipoprotein C3)

Set: TG(22:4(7Z,10Z,13Z,16Z)/24:1(15Z)/22:4(7Z,10Z,13Z,16Z))
Link: http://www.hmdb.ca/metabolites/HMDB54766
